Gene set: Hematuria, Benign Familial
Species: Homo sapiens
Database: Harmonizome dataset DisGeNET Gene-Disease Associations
Link: https://www.disgenet.org/browser/0/1/0/C0241908
Set type: disease
Association: gene-disease associations curated from genetic association studies
Measurement: genetic association by data aggregation from genome-wide association and other genetic association studies

Genes (10):
- C1QL1 (complement C1q like 1)
- COL4A3 (collagen type IV alpha 3 chain)
- COL4A4 (collagen type IV alpha 4 chain)
- COL4A5 (collagen type IV alpha 5 chain)
- CRH (corticotropin releasing hormone)
- CXCL12 (C-X-C motif chemokine ligand 12)
- IGBP1 (immunoglobulin binding protein 1)
- NPHS2 (NPHS2 stomatin family member, podocin)
- PCNA (proliferating cell nuclear antigen)
- PTCH1 (patched 1)
